GO term: inositol hexakisphosphate binding
Species: Macaca mulatta
Database: Gene Ontology annotations
Description: Binding to inositol hexakisphosphate.
Identifier: GO:0000822
Synonyms: InsP6 binding; IP6 binding
Parent terms: is a anion binding; is a alcohol binding
Aspect: molecular function
Evidence codes: IBA biological aspect of ancestor; IEA electronic annotation

Genes annotated directly (3):
- XPR1 (xenotropic and polytropic retrovirus receptor 1): enables, IEA
- GLE1 (GLE1 RNA export mediator): enables, IBA
- MTOR (mechanistic target of rapamycin kinase): enables, IEA
